Organism: Homo sapiens
Source: Enrichr library PFOCR Pathways 2023
Set type: genes read from a pathway figure of a published paper
Resource: https://pfocr.wikipathways.org/

Genes (12):
- PGLS (6-phosphogluconolactonase)
- PGM1 (phosphoglucomutase 1)
- TALDO1 (transaldolase 1)
- GCK (glucokinase)
- PGD (phosphogluconate dehydrogenase)
- F2 (coagulation factor II, thrombin)
- PSPH (phosphoserine phosphatase)
- PHGDH (phosphoglycerate dehydrogenase)
- TKT (transketolase)
- RPIA (ribose 5-phosphate isomerase A)
- RBKS (ribokinase)
- RPE (ribulose-5-phosphate-3-epimerase)

Set: PMC4900217 F6
Study: PMC4900217
